Gene list: oral leukoplakia
Species: Homo sapiens
Database: Harmonizome dataset HPO Gene-Disease Associations
Description: A white patch on the oral mucosa that cannot be rubbed off. (Human Phenotype Ontology, HP_0002745)
Link: http://compbio.charite.de/hpoweb/showterm?id=HP:0002745
Set type: phenotype
Association: gene-phenotype associations by mapping disease genes to disease phenotypes
Measurement: association by data aggregation

Genes (8):
CTC1, DKC1, GJB2, KRT16, KRT4, NOP10, TERC, TINF2
